Notch receptor processing (GO:0007220)
Caenorhabditis elegans, WormEnrichr library GO Biological Process AutoRIF Predicted zscore

Set type: genes predicted for the term from their co-expression with genes already linked to it

Genes (200):
afd-1, ama-1, ani-1, apc-17, apr-1, arid-1, attf-3, B0511.12, bet-1, bltp-2, bris-1, C06B8.7, cam-1, cbp-1, ccr-4, cdh-4, ced-3, ced-7, chc-1, chd-3, chd-7, cip-2A, citk-1, citk-2, clh-5,
cmtr-1, cnk-1, cnt-2, coh-1, cpt-1, crb-1, csk-1, daf-1, ddr-2, depd-5, dgk-4, dhhc-8, dip-2, dock-11, dpy-28, ebax-1, egl-27, egrh-3, emb-5, F12F6.1, F13B12.6, F41H10.3, F53B3.5, F56C9.10, fhip-1,
fnip-2, fzr-1, gei-8, gex-2, gex-3, glp-1, gls-1, gsox-1, H05C05.1, hcp-1, hecd-1, hex-3, him-1, hmp-1, hmp-2, hmr-1, hpo-11, hrde-1, hrpr-1, hrpu-1, icp-1, ifet-1, igcm-3, inpp-4B, ints-1,
inx-3, K10C3.4, kin-4, lam-3, larp-1, larp-5, lat-1, let-418, let-526, let-711, let-765, lex-1, lin-13, lin-36, lin-38, lmbr-1, lst-6, M01B12.4, M03C11.3, M106.2, maco-1, magu-1, mask-1, math-33, mbk-2,
mcm-2, mel-11, mel-28, mep-1, mig-38, mrck-1, mtm-10, mtm-3, nhl-2, noca-1, nos-3, npp-10, npp-14, npp-21, npp-3, npp-7, npp-8, ntl-4, par-3, par-4, pat-3, phf-10, pis-1, plx-1, pole-1,
pop-1, ppm-1.D, pqe-1, pqn-20, pqn-59, pqn-65, pqn-87, prp-8, ptc-1, R10E4.11, rbc-2, rbm-26, reps-1, rga-4, rig-4, sam-10, sas-1, sax-3, sax-7, scc-2, scc-3, sdc-3, set-16, sftb-1, slmp-1,
sma-1, smc-3, smc-4, smk-1, snf-6, snrp-200, spk-1, sqv-5, src-1, srgp-1, ssl-1, sumv-1, sur-2, swsn-4, swsn-7, T11G6.5, T24B8.7, taf-6.2, tam-1, tcer-1, ten-1, tlk-1, tmem-131, tol-1, top-2,
tra-2, tres-1, trpp-9, trr-1, tsct-2, ttc-17, ubr-5, ubxn-3, unc-40, unc-71, unc-84, vab-1, vps-50, W04A8.6, wnk-1, wve-1, xpo-1, Y38C1BA.1, Y48G1C.8, Y50D7A.8, zfp-1, zfr-1, ZK688.5, ztf-20, zyg-9
